Organism: Homo sapiens
Source: MSigDB 2026.2.Hs, Human Phenotype Ontology

Members (8):
KNSTRN HOXA13 NARS2 KCNJ11 COL11A1 SNRPN ABCC8 PIK3CD

Gene set: HP_CLINODACTYLY_OF_THE_4TH_FINGER
Clinodactyly of the 4th finger
Exact source: HP:0040025
